GO term: endoplasmic reticulum tubular network organization
Species: Danio rerio
Database: Gene Ontology annotations
Description: A process that is carried out at the cellular level which results in the assembly, arrangement of constituent parts, or disassembly of the endoplasmic reticulum (ER) tubular network. The ER tubular network is the ER part that that has membranes with high curvature in cross-section.
Identifier: GO:0071786
Synonyms: endoplasmic reticulum tubular network organisation; ER tubular network organisation; ER tubular network organization
Parent terms: is a endoplasmic reticulum organization
Child terms with annotated genes: endoplasmic reticulum tubular network formation (4); endoplasmic reticulum tubular network maintenance (2); endoplasmic reticulum tubular network membrane organization (4)
Aspect: biological process
Evidence codes: IBA biological aspect of ancestor; IEA electronic annotation; ISS sequence or structural similarity

Genes annotated directly (6):
- lnpka (lunapark, ER junction formation factor a): involved in, IEA; IBA
- lnpkb (lunapark, ER junction formation factor b): involved in, IEA; IBA
- reep1 (receptor accessory protein 1): involved in, IBA
- reep2 (receptor accessory protein 2): involved in, IBA
- reep3b (receptor accessory protein 3b): involved in, IBA
- tmem170a (transmembrane protein 170A): involved in, ISS; IBA

Further genes annotated to more specific terms (5):
rtn1b, rtn2a, rtn3, zfyve27, zgc:158270
